Transcription factor: ARNT2 (aryl hydrocarbon receptor nuclear translocator 2)
Species: Homo sapiens
Database: ChEA3 tissue library, colon
Content: genes co-expressed with the factor in samples of this tissue

Co-expressed genes (300):
PNMA8A SALL2 INA ASTN1 KIF1A PNMA2 MEIS3 RP3-403A15.5 STOX2 PIANP TTYH1 PLEKHG4B KIF5A RGMA PCDHB2 RFX4 NACAD ARK2C PCBP4 SLC1A2 KIF5C CRMP1 RND2 FABP7 DPYSL5
ST8SIA2 MAP6 MSI1 PTPRZ1 NCAM1 GPC2 DPYSL4 DCC IRX1 CCDC184 OBSL1 PLPPR3 NSG2 SALL1 C14orf132 MAGEL2 IGDCC3 P2RX3 GDAP1L1 NREP C6orf118 TLCD3B NCAN NKAIN1 SPSB4
APLP1 DCX IGFBPL1 ADGRA1 EFNB3 MLLT11 GAL3ST3 VANGL2 TMEM196 PTPRS FAM181A LRRN1 MEX3A MEGF10 TAGLN3 RCOR2 BSN PAX6 ELAVL3 CELSR2 SDK2 GREB1 NEUROD4 SLIT1 RHBDL3
MAGED4B MGAT5B TUBA1A PHF21B SEMA5B ANKRD6 RGS8 MAP2 GRIA2 CCDC160 TMEM132B SLC6A5 FNDC5 CDH4 SRGAP3 NEUROG1 SLC17A6 SCRT1 WNT7A DLL3 ZNF532 PAK3 SCRT2 PCDHGB6 CDH20
TUBB2B TMEM151B NHLH1 ATCAY CELF3 SLITRK1 FZD2 FEZ1 SOX3 BTBD17 CACNG7 TMSB15A DNAJB5 SALL3 BRSK1 GPR173 SEPTIN3 STMN2 IGLON5 CNTN2 STMN4 SYT11 GNG3 UNCX SMOC1
LAMP5 CRABP1 GAD2 MN1 FGFBP3 NUDT10 SORCS3 SOX1 DLG4 KCNC1 SYT2 CHRNA4 TRAPPC13P1 SOX11 GPM6B CAMKV MAPK8IP2 PDZD4 ASIC4 BEX1 RAB6B LRRC55 GDF3 ERBB4 TMEM200C
NKAIN4 RP11-216N14.5 LRRC4B SLC32A1 SYT4 ZNF536 DNER TAFA5 WNT7B GAP43 ROBO2 CTNND2 DBX2 PAX7 GRIA1 ZIC4 SBK1 SRRM4 PCDHB5 HOXB1 NHLH2 XKR7 EFS APC2 TENM4
LBX1 WASF3 MAPK8IP1 ELAVL4 HES5 ST8SIA3 FAM181B RTL5 GLI2 NNAT NAP1L3 POU3F3 NLGN2 FHOD3 PAX3 MYEF2 ADAMTS7 EDA2R FRMPD3 ACTL6B B3GAT1 ABI2 CRB2 ZFTA LSAMP
CENPVL1 RP11-141O19.1 DZIP1 FBLL1 GAREM2 BOC SV2A COL11A1 EPHB1 SOX2 CADM4 PPP1R17 SCG3 NEFL LL0XNC01-240C2.1 NES ATP1A3 SMO ZIC3 BMERB1 GALNT16 ROBO3 TMEM178A SEZ6L PCDH8
LHX5 CASTOR3P SIX1 PRR36 PLP1 MAPT PCDHGA3 GPR50 GLIS2 ZNF423 PAK5 NEUROG2 GFRA1 CCDC8 CRYGD DPYSL3 MAGED1 CLIP3 CTNNA2 OTP DPF1 PTF1A SYNGR1 FUT9 TTC28
SCHIP1 L1CAM RAB3C TMEM130 DCLK2 SCUBE2 MYT1 CACHD1 CNTFR MAGED2 PAX2 ENO2 NPAS3 SCN3A AFF2 AKAP6 SLC7A3 CERS1 RIMBP2 GSX2 MEIS2 FAM219A PLXNA3 FGF11 DNAJC18
B4GALNT4 SHISAL1 ADD2 SMARCA1 CRYGFP PHC1P1 HOXC10 NRXN3 GNAO1 MAGED4 VAT1L IRX3 ADCYAP1R1 FARP1 HS6ST1 CRISPLD1 FIMP1 FGFR1 BACE1 CCDC140 NMNAT2 KIRREL1 PBX3 OR7E101P KRTAP21-1
